# SIPA1 (signal-induced proliferation-associated 1)

Organism: Homo sapiens
Source: GTRD 20.06
Method: at least one ChIP-seq meta-cluster of the factor in the promoter, -1000 to +100 bp from the transcription start site

Bound genes (172):
AC013391.3, AC016550.3, AC016751.2, AC069280.1, AC083801.2, AC087521.3, ACTRT3, AD000671.3, ADAMTS6, ADTRP, AFMID, AL109954.2, AL354733.2, AL391069.3, AL512604.3, ALKBH3-AS1, AMBRA1, ANKRD37, ANKRD55-AS1, ANXA2R, AP003064.1, API5, ARMC1, AVL9, BICRAL,
BLOC1S3, BMS1P1, BRD8, BTN2A1, BTN3A3, CACNA1A, CCDC91, CCNF, CDC25C, CDH1, CEP97, CLK1, CLMP, CNBD1, CST8, CXCL8, CYB5A, DENND3, DHX30, DMAC2L, DST, EBLN3P, EDA, EIF4B, EML2,
ENSG00000120709, ENSG00000213148, ENSG00000224040, ENSG00000226976, ENSG00000230021, ENSG00000230955, ENSG00000234663, ENSG00000244604, ENSG00000245750, ENSG00000255968, ENSG00000257994, ENSG00000261813, ENSG00000263963, ENSG00000269153, ENSG00000270200, ENSG00000282728, EYS, FAM117A, FAT1, FEZ2, FUZ, GLUD1P2, GRIK2, H2AC14, H2AC17,
H2AC21, H2BC14, H2BC17, H2BC5, H3C12, HLA-E, HMMR, IFT38, IK, IL31RA, ILF2, IQCH, KAT7, KCNJ1, KCNK2, KIF20A, KLC4, LIN37, LINC00708, LINC01234, LINC01392, LINC02098, LOC100421294, LOC124904769, MED19,
MED25, MIR548AQ, MMS19, MNS1, MOSPD3, MRPL2, MT-ND1, MT-TL1, MTCO3P12, MTF1, MTND5P11, NDUFA2, NDUFAF8, NEU1, NEURL1-AS1, NFU1, NGDN, NNT, NUDCD2, OPTN, ORC1, PARP2, PDHX, PFDN6, PI4KB,
PIK3C3, PLOD2, PPIAP52, PPP1R15A, PQBP1, PRPF38A, PTK2, RALGDS, RCOR3, RGS20, RN7SL418P, RNU6-821P, RPL23AP81, RPL37P19, RPPH1, SCAT8, SIPA1, SLC12A8, SLFN12, TAS1R2, TAS1R3, TBCC, TEPSIN, TGFBI, TGFBR1,
TGIF2, TIMM17B, TK1, TMX2, TMX2-CTNND1, TNIP2, TOR2A, TPX2, TRAPPC6A, TRIM26, TTYH3, UBTD1, USF3, USP2, USP2-AS1, WDR46, Y_RNA, ZNF225, ZNF225-AS1, ZNF430, ZNF776, ZNF850
